Organism: Bos taurus
Source: Gene Ontology annotations
Aspect: biological process
Evidence codes: ISS sequence or structural similarity

Genes annotated directly (2):
- NMT2 (N-myristoyltransferase 2): involved in, ISS
- NMT1 (N-myristoyltransferase 1): involved in, ISS

GO term: N-terminal peptidyl-glycine N-myristoylation
The myristoylation of the N-terminal glycine of proteins to form the derivative N-myristoyl-glycine.
Identifier: GO:0018008
Synonyms: N-terminal peptidyl-glycine N-myristylation
Parent terms: is a N-terminal protein myristoylation; is a peptidyl-glycine modification
